Organism: Sus scrofa
Source: Gene Ontology annotations
Aspect: biological process
Evidence codes: IEA electronic annotation; ISS sequence or structural similarity

Genes annotated directly (1):
- MYOG (myogenin): involved in, IEA; ISS

Further genes annotated to more specific terms (2):
- CFLAR (CASP8 and FADD like apoptosis regulator)
- ACTN3 (actinin alpha 3)

GO term: striated muscle atrophy
A process, occurring in striated muscle, that is characterized by a decrease in protein content, fiber diameter, force production and fatigue resistance in response to different conditions such as starvation, aging and disuse.
Identifier: GO:0014891
Parent terms: is a striated muscle adaptation; is a muscle atrophy
Child terms with annotated genes: skeletal muscle atrophy (2)
